# HIC2 (HIC ZBTB transcriptional repressor 2)

Organism: Homo sapiens
Source: ChEA3 tissue library, other lower GI
Content: genes co-expressed with the factor in samples of this tissue

Co-expressed genes (300):
ARID3A, CELF3, CHST13, FGFR3, VSTM2B, MAMDC4, PLAGL2, CYP2W1, SNRPEP2, NYNRIN, RP1-241P17.4, RP11-570P14.1, HPN, P2RX1, CTD-2287O16.1, HIF3A, PPIAP22, PNMA3, MYO7A, F7, CAMKV, MYOM3, RPL31P28, RPL7P1, C19orf84,
FOXP4, AC090498.1, TTYH2, CIB2, CBX2, PRXL2B, RBBP4P5, SCPEP1, FN3K, ST6GAL1, AGT, CEBPA, NEUROD1, PARP1P1, C3orf22, POFUT1, IL40, RP3-407E4.3, NCAM1, MRPS21P1, IGSF9, COL27A1, EGF, CLDN6, THRB,
SHISA7, KIF1A, FOXA1, NOL4L, RIMS4, IGF2BP1, MUC17, GATA6, PAX4, TGIF2, SLC7A10, KRT8P21, PRDM11, OSBP2, CHGA, RET, MELTF, MYBPHL, SLC7A7, RAB29, TUBB2B, SULT1C2, C1QL2, RAB3D, C2orf72,
HNF4A, RNF224, PKLR, DCAF7, CACNA2D2, FAM163A, NOL4, ZFTA, FBXO2, AGRN, NEU1, FGFR4, ARHGEF10L, ERHP1, CDKN1C, UPK3A, ADGRB2, COL2A1, INSM1, TRIM71, GPR148, FRZB, FMO1, KRT8P11, RFLNA,
IL22RA1, NEO1, ATP1A3, GRIK4, CTSA, ELAVL3, ENC1, FLRT3, PVR, PPY, ACTL6B, ISX, VANGL2, OR2AT4, FTMT, HADH, MYT1, PADI2, IGFALS, RIMS3, RPS23P8, CLDN19, PHETA1, PHOX2B, KCNK16,
ERBB2, FTCD, EEF1A1P5, NACA3P, RARRES1, UGT3A1, ANKS6, LRRC3, HNF1A, NYAP1, SLC19A3, GFRA3, SLC5A6, RPS15P9, ZNF395, CRYBA2, CACNG5, AMACR, PHOX2A, SCGN, HMX2, CELP, RGN, CYSRT1, ALDH1B1,
TFEB, UGT3A2, ACVR1B, GAP43, PLEKHA6, PNCK, SERPINA2, MAF, NEURL1, MST1, OGG1, IGF2BP3, KANK4, IGSF3, LRP5, HMX3, PTPRF, REC8, IGSF1, GPR119, TTYH3, CUBN, CLDN2, NKX1-2, NCAPD2P1,
GNAO1, RXRA, SLC18A3, CCDC8, PAH, MTSS1, THRA, ERBB3, CICP11, ALDH5A1, RP11-589F5.4, KEL, TMEM52, SPANXN3, GYG2, GPC3, UNC5CL, FBXO17, CACNA1E, SSTR3, CLDN9, PGAP4, PABPC1, HEPH, LTBP4,
P2RY6, RP1-161N10.1, EIF3L, SLC39A5, DAGLA, TFEC, RP11-815N9.2, MUC13, LGMNP1, CPVL, KCNF1, TSPAN18, MPRIP, DLL1, XPNPEP2, SLC17A5, OBSCN, ITM2C, LRATD1, PITX2, NIPAL1, ALDH18A1, WIF1, TTR, KNDC1,
RP3-422G23.4, GNS, NECTIN1, VSTM2L, SPANXN2, PARP4P1, FOXF2, CERS4, AGXT2, IGDCC4, SETP22, WNK2, TAGLN3, KCNQ2, NELL1, EEF1A2, SNRNP200, TM9SF4, GSE1, SLC26A11, TNRC18, PLPPR3, NELL2, ADGRL1, RAVER1,
CILK1, FEV, PIK3R2, EPHX2, PIEZO2, SLIT1, STMN2, CTB-162E12.1, RPS27P14, CALM3, KHSRP, DSCAM, FCGRT, NOP53, AC007325.2, PRKACA, NGFR, QPRT, DCX, BAHCC1, UQCRFS1P1, PDK2, SOAT2, FOXO6, FNDC1,
GPR142, RP11-140L24.4, MYRF, HCFC1, SIPA1L3, BCORL1, HNRNPA1P46, ABCC6, ARHGEF40, BTBD17, MGRN1, CNNM4, OR2AT2P, IGSF9B, FBN3, DTX4, CPLX2, ACSS1, MEGF8, PRRC2A, PRRC2B, ACTC1, MVB12B, DNMT3A, PRPH
